OLIG1 (oligodendrocyte transcription factor 1)
Homo sapiens, ChEA3 tissue library, muscle

Content: genes co-expressed with the factor in samples of this tissue

Co-expressed genes (300):
GPT, ENDOG, HYAL1, CPTP, TMEM120A, ECH1, LDHD, FAM50B, MAOB, SIRT3, COQ10A, ZNF784, C6orf136, ACHE, AC007325.2, SCN4B, ARX, DHRS11, BCKDHA, SLC25A11, MPC1, COX5A, NUDT8, CRAT, MRPS24,
TMIE, DYNLL2, DBNDD2, DCXR, UCKL1, MRPL41, EMC6, ACADS, MESP1, TMEM143, NDUFA8, GOT1, USF2, RILP, MYL2, PPM1J, ST6GALNAC2, CTDNEP1, TBX1, NDUFB10, HCCS, ALDH4A1, CYC1, PAQR4, GOT2,
FITM1, SMDT1, GCDH, MRPL16, BDH1, HIGD1B, HADHB, SDR39U1, FXYD4, COQ3, HADH, TAFAZZIN, CA14, SOX18, GPT2, MRPL34, MACROD1, ACOT2, NDUFS3, TACO1, SAMM50, EIF4EBP3, MAP6D1, AVPR2, NDUFV1,
PNMT, NDUFS2, COQ9, ESRRA, SPSB3, PTGES3L, ASB12, TRPT1, PPTC7, MSRB1, COX4I2, MDH2, MRPL2, TCF15, NATD1, SH2B2, QDPR, SLC35A4, VDAC3, MRPL38, PPP1R16A, TRBV25-1, DMTN, PTGDR2, RSAD1,
FASTK, PERM1, CD300LG, CA4, ACO2, CKMT2, OXA1L, CPT1B, ACADVL, NLRX1, CCDC28B, FXYD1, PDK2, ATP5MC1, TRIM50, PAQR9, COX6A2, MYPOP, GPIHBP1, ECHDC3, ZNF853, DHPS, MTARC2, RTN4IP1, ALKBH7,
MRPS18B, RPP25L, KCNA7, TRBV24-1, ATP5F1D, CS, MAF1, PXMP2, MLXIPL, MAMSTR, SCN1B, GSTM4, TMEM52, DEXI, WDR62, ECSIT, STBD1, CATSPER3, SNAI3, ARAF, PPP1R1A, PLIN5, IDH3B, ALAS1, AC007325.4,
TM6SF1, CLYBL, NFS1, PTP4A3, PANK4, TMEM11, BAG1, PDCD2L, MECR, MT-ATP8, MT-ND3, CACNG1, S100A1, PHYH, NDUFAF1, SYPL2, UPK3A, UBALD2, UBAC1, MFNG, PGP, HSPB6, COMTD1, UQCRFS1, SDHB,
GAMT, NDUFA10, ZNF672, MRPS7, ETFA, RP11-178C3.1, KANK3, HDAC11, HOXC9, PLAAT1, ACAD8, HOXC10, PREB, ECHS1, MTFR1L, ATPAF2, LBX1, CTB-60B18.23, RAMP1, UBE2B, SUOX, IDH2, LSM10, ZNF865, DVL1,
AKAP1, C11orf71, NTF4, SMCO1, NDUFS8, NKAIN1, SDHA, DLST, ALDH5A1, IMMT, DCAF11, MAP2K7, PTGES2, TIMM21, HPN, ANKRD9, FZD9, SLC25A20, UQCRC1, CACNG6, NT5M, LRRC20, FBP2, UBL7, KLHL38,
NOL3, HSD17B8, CHCHD3, COQ6, KLF15, NDUFB11, ANK1, DUSP29, PRICKLE3, PLPP7, DENND4B, DNAJB6, TUBA8, TMEM203, SLC25A42, ADSS1, ASB10, PDE4A, NEURL2, PEBP1, COX10, SLC25A4, SNRNP25, KLHDC3, PUDP,
IMPA2, FHL3, SIRT5, NDUFAB1, C15orf61, SLC25A30, ECI1, ADHFE1, POLR2J, TLE2, EEF1A2, SUCLG1, NRL, TOMM40L, MRPL15, RNF157, DNAJA3, FAHD2B, SIRT4, LRRC14B, RPIA, FUZ, MBP, MLX, TMEM201,
CLEC14A, C19orf12, SLC24A3, CHCHD10, NDUFB7, NMNAT3, ACADM, GYS1, RP11-730A19.9, MCRIP2, PSMF1, UBL4A, ZNF787, IDH3G, FXN, SEMA6C, TRAP1, ECI2, CHCHD4, REPIN1, CUTC, SLC29A2, ATPAF1, ZNF524, PRSS56
